Organism: Danio rerio
Source: Gene Ontology annotations
Aspect: biological process
Evidence codes: IBA biological aspect of ancestor; IMP mutant phenotype; ISS sequence or structural similarity

Genes annotated directly (2):
- nudt21 (nudix hydrolase 21): involved in, ISS
- cpsf6 (cleavage and polyadenylation specific factor 6): acts upstream of or within, IMP PMID:36800428 | involved in, ISS; IBA

GO term: mRNA alternative polyadenylation
The process of generating multiple mRNA molecules with variable 3'-end length formation from a given pre-mRNA by differential use of cleavage and polyadenylation signals (pA signals).
Identifier: GO:0110104
Parent terms: is a mRNA 3'-end processing
